Organism: Candida dubliniensis CD36
Source: Gene Ontology annotations
Aspect: biological process
Evidence codes: IEA electronic annotation

Genes annotated directly (2):
- BNR1 (Bnr1p): acts upstream of or within, IEA
- BNI1 (formin): acts upstream of or within, IEA

Further genes annotated to more specific terms (276):
RVS162, CD36_45000, TPM2, CD36_41840, CD36_54250, CD36_32280, ASH2, CD36_82170, CD36_32660, HIR1, ARP8, HST1, CD36_02140, RAD32, CD36_32900, CD36_46680, CD36_15270, KIN2, MSH6, MPH1, PGA63, CD36_01740, TEL1, CD36_82240, CD36_85420,
SCO1, CD36_21800, CD36_84700, CD36_54240, YDJ1, SRV2, CNB1, CD36_27820, ARC19, MEC3, SLA2, CD36_04230, BZZ1, SCP1, CDC45, ARC18, CD36_32460, ASE1, FLC2, CDC14, XOG1, CD36_15750, CD36_30060, MSH2, RAD54,
CD36_20690, SEC14, TOP2, CNA1, PMS1, TUB1, CD36_11050, NIP7, MLC1, POL2, BDF1, DDC1, CD36_06840, VPS1, MYO5, CD36_52030, CD36_62690, CD36_33310, CRH12, EAF3, HOS2, CD36_61060, RVS161, CD36_25080, CHL4,
CD36_22890, CD36_16250, MSS51, AUT7, HDA1, CDC28, KAR3, SPC98, HHO1, CLB2, CD36_54070, CD36_12670, HTA3, CD36_54260, CD36_87640, RRP6, SMC1, RGD1, CD36_33000, DNM1, ACF2, TPD3, NUF2, CD36_71660, POB3,
ERF1, CD36_22760, CD36_61330, FEN1, SMT3, PEX7, PFY1, CD36_00310, MSH3, CD36_05130, HHT21, SUP35, HHT2, PMR1, BUB1, VAN1, CDC10, CMD1, SMD3, CD36_35300, RPS28B, VPS22, BRN1, RHO2, CD36_84070,
CD36_52750, COF1, VPS17, YPT31, RAD51, VPS4, PRM1, CD36_15730, UTR2, CRH11, BRE1, IQG1, YFH1, SPT6, HST2, CD36_46130, CD36_30090, PEX1, SMC2, CD36_06270, TUB2, SLM2, SMP2, CD36_17420, CD36_61340,
PGA4, RAD1, CD36_04700, ACC1, SAC6, SPT5, ARC35, CD36_40640, END3, CBK1, IPL1, HAT1, CD36_52530, YPT72, MCD1, CD36_72380, CD36_65610, ARC1, CD36_80980, CD36_11380, TUB4, CD36_52900, CD36_20650, KRE1, HET1,
PPH21, GSC1, ESA1, RPD31, HST3, ARE2, CAS5, SEC8, HSP90, CD36_22340, RAD6, CDC5, CD36_05420, CD36_54400, CD36_83980, SEC23, MYO2, ENG1, CD36_02740, ISU1, TIP120, LRO1, CLB4, CD36_07690, TBF1,
DLH1, ARC15, FAS2, CDC68, CD36_71180, VPS27, RAD57, AFL1, SGS1, HRR25, LAG1, CD36_72430, CD36_26170, PGA1, CD36_27710, RFA1, MRE11, SKP1, CD36_50570, HSE1, CD36_09960, CD36_10560, ARC40, CD36_17600, DPB2,
CHO1, CD36_03960, CD36_40320, ARP3, CD36_27700, CD36_82750, SMC3, TEN1, VPS34, CD36_20950, CD36_71040, ABP2, CRZ1, YCS4, SPO11, CD36_23140, CDC23, ASF1, CD36_73550, SUA72, MRT4, CD36_82450, ACT1, CD36_13040, KIN3,
VPS41, CD36_35175, HOF1, BRF1, CD36_32810, RHO3, GCN5, SMC4, SSO2, CD36_29310, SUA71, PEX3, HTA1, PDS5, CD36_73840, CD36_15810, USO1, SIN3, CD36_34770, CD36_01460, CD36_03160, BPH1, CD36_18520, CD36_21070, CD36_00840,
CD36_07110

GO term: cellular component organization
A process that results in the assembly, arrangement of constituent parts, or disassembly of a cellular component.
Identifier: GO:0016043
Synonyms: cell organisation; cellular component organisation at cellular level; cellular component organisation in other organism; cellular component organization at cellular level; cellular component organization in other organism
Parent terms: is a cellular component organization or biogenesis
Child terms with annotated genes: chromatin organization (53); organelle organization (172); endomembrane system organization (23); cellular component disassembly (8); cellular component assembly (114); microtubule organizing center organization (5); regulation of cellular component size (5); cellular anatomical entity morphogenesis (12); protein-containing complex organization (55); cellular component maintenance (1); actin cortical patch organization (6); external encapsulating structure organization (15); membrane organization (39); supramolecular fiber organization (22)
